Phenotype: Bergmann glial cell
Species: Danio rerio
Database: ZFIN single-gene phenotypes, by affected structure or process
Identifier: ZFA:0009282
Synonyms: Bergmann glial cells
Parent terms: is a astrocyte
Aspect: zebrafish anatomy

Genes whose perturbation gives this phenotype (1):
- reln (reelin): (inserted into granular layer corpus cerebelli) reln<nub23/nub23>; nkSAGFFLF251AEt; nkuasgfp1aTg (AB) ZDB-PUB-190724-9
